Organism: Caenorhabditis elegans
Source: WormEnrichr library GO Molecular Function AutoRIF
Set type: genes linked to the term through PubMed papers that mention both

Genes (24):
alkb-8, apx-1, aqp-8, C25G6.3, ceh-6, cyc-1, daf-12, daf-16, elt-1, eor-1, F15E6.3, fem-2, fem-3, ges-1, glp-4, him-8, kle-2, mec-8, sel-1, smu-2, snr-3, tiar-1, unc-52, vit-2

Gene set: core promoter binding (GO:0001047)
